GO term: androsterone dehydrogenase [NAD(P)+] activity
Species: Canis lupus familiaris
Database: Gene Ontology annotations
Description: Catalysis of the reaction: NAD(P)+ + androsterone = NAD(P)H + H+ + 5-alpha-androstane-3,17-dione.
Identifier: GO:0047023
Parent terms: is a steroid dehydrogenase activity, acting on the CH-OH group of donors, NAD or NADP as acceptor
Aspect: molecular function
Evidence codes: IBA biological aspect of ancestor; IEA electronic annotation

Genes annotated directly (4):
- AKR1C3 (aldo-keto reductase family 1, member C3 (3-alpha hydroxysteroid dehydrogenase, type II)): enables, IBA
- DHRS9 (dehydrogenase/reductase 9): enables, IBA; IEA
- HSD17B6 (hydroxysteroid 17-beta dehydrogenase 6): enables, IEA
- RDH5 (retinol dehydrogenase 5): enables, IEA
